GO term: cobalt ion binding
Species: Escherichia coli K-12
Database: Gene Ontology annotations
Description: Binding to a cobalt ion (Co2+).
Identifier: GO:0050897
Synonyms: Co ion binding; cobalt binding
Parent terms: is a transition metal ion binding
Aspect: molecular function
Evidence codes: IBA biological aspect of ancestor; IDA direct assay; IEA electronic annotation

Genes annotated directly (11):
- allB (allantoinase): enables, IEA
- argE (acetylornithine deacetylase): enables, IDA PMID:10684608
- dapE (succinyl-diaminopimelate desuccinylase): enables, IDA PMID:3276674; IEA
- dgt (dGTP triphosphohydrolase): enables, IDA PMID:2826481
- hxpA (hexitol phosphatase A): enables, IDA PMID:16990279
- pdxA (4-hydroxythreonine-4-phosphate dehydrogenase): enables, IEA
- slyD (FKBP-type peptidyl-prolyl cis-trans isomerase SlyD): enables, IDA PMID:22047179
- yfbR (dCMP phosphohydrolase): enables, IDA PMID:15489502
- yfdR (5'-deoxynucleotidase): enables, IDA PMID:18353368
- zntB (Zn(2(+)):H(+) symporter): enables, IBA
- zraP (signaling pathway modulator ZraP): enables, IDA PMID:26438879; IDA PMID:9694902
